Organism: Homo sapiens
Source: TFLink, small-scale evidence

Targets (8):
- TUBA1B (tubulin alpha 1b): inferred by curator [ORegAnno, TRRUST]; PMID 29087512, 26578589, 23029400
- EPO (erythropoietin): electrophoretic mobility shift assay, inferred by curator [HTRI]; PMID 7891708, 22900683
- APOA5 (apolipoprotein A5): inferred by curator [TRRUST]; PMID 29087512, 16448983
- NPSR1 (neuropeptide S receptor 1): inferred by curator [TRRUST]; PMID 29087512, 23565190
- SULT2A1 (sulfotransferase family 2A member 1): inferred by curator [IntAct_via_DoRothEA]; PMID 23211525, 24234451
- PPARG (peroxisome proliferator activated receptor gamma): inferred by curator [FANTOM4_via_DoRothEA]; PMID 11554739, 20211142
- NR1D1 (nuclear receptor subfamily 1 group D member 1): chromatin immunoprecipitation assay, electrophoretic mobility shift assay, inferred by curator [HTRI, TRRUST]; PMID 12377782, 29087512, 22900683, 22024429
- E2F1 (E2F transcription factor 1): inferred by curator [TRRUST]; PMID 24891616, 29087512

Transcription factor: RORA (RAR related orphan receptor A)
